# impaired branching involved in ureteric bud morphogenesis

Organism: Mus musculus
Source: Mouse Genome Informatics, Mammalian Phenotype annotations of single-gene genotypes

partial or complete failure of the ureteric bud to repeatedly divide into lobules during development of the kidney

Genes whose perturbation gives this phenotype (41):
- Atmin (ATM interactor): Atmin<gpg6>/Atmin<gpg6> PMID:24852369
- Bag6 (BCL2-associated athanogene 6): Bag6<tm1Pmc>/Bag6<tm1Pmc> PMID:16287848
- Bcl2 (B cell leukemia/lymphoma 2): Bcl2<tm1Dlo>/Bcl2<tm1Dlo> PMID:8623928
- Btbd7 (BTB domain containing 7): Btbd7<tm1.1Kmy>/Btbd7<tm1.1Kmy> PMID:28506999
- Cdh4 (cadherin 4): Cdh4<tm1Semb>/Cdh4<tm1Semb> PMID:11839813
- Ctnnbip1 (catenin beta interacting protein 1): Ctnnbip1<tm1Taki>/Ctnnbip1<tm1Taki> PMID:17803964
- Dchs1 (dachsous cadherin related 1): Dchs1<tm1.2Irv>/Dchs1<tm1.2Irv> PMID:21303848
- Dlg1 (discs large MAGUK scaffold protein 1): Dlg1<tm1Jhm>/Dlg1<tm1Jhm> PMID:17172448
- Emx2 (empty spiracles homeobox 2): Emx2<tm1Sia>/Emx2<tm1Sia> PMID:9165114
- Fat4 (FAT atypical cadherin 4): Fat4<tm1.1Hmc>/Fat4<tm1.1Hmc> PMID:21303848
- Fgf7 (fibroblast growth factor 7): Fgf7<tm1Efu>/Fgf7<tm1Efu> PMID:9876183
- Fgfrl1 (fibroblast growth factor receptor-like 1): Fgfrl1<tm1True>/Fgfrl1<tm1True> PMID:19715689
- Foxd1 (forkhead box D1): Foxd1<tm1Lai>/Foxd1<tm1Lai> PMID:8666231
- Fras1 (Fraser extracellular matrix complex subunit 1): Fras1<bl>/Fras1<bl> PMID:12766769
- Gdf11 (growth differentiation factor 11): Gdf11<tm1Sjl>/Gdf11<tm1Sjl> PMID:12729564
- Gdnf (glial cell line derived neurotrophic factor): Gdnf<tm1Lmgd>/Gdnf<tm1Lmgd> PMID:8657307; Gdnf<tm1Lmgd>/Gdnf<+> PMID:8657307; Gdnf<tm1Lmgd>/Gdnf<+> PMID:11422733
- Gen1 (GEN1, Holliday junction 5' flap endonuclease): Gen1<Tn(pb-Act-RFP)1.1Zhu>/Gen1<Tn(pb-Act-RFP)1.1Zhu> PMID:29483821; Gen1<Tn(pb-Act-RFP)1.1Zhu>/Gen1<+> PMID:29483821
- Gfra1 (glial cell line derived neurotrophic factor family receptor alpha 1): Gfra1<tm3Jmi>/Gfra1<tm3Jmi> PMID:15541311
- Gpc3 (glypican 3): Gpc3<tm1Fil>/Gpc3<+> PMID:10402475; Gpc3<tm1Fil>/Gpc3<tm1Fil> PMID:10402475
- Greb1l (growth regulation by estrogen in breast cancer-like): Greb1l<em1Cjea>/Greb1l<+> PMID:29100091
- Grem1 (gremlin 1, DAN family BMP antagonist): Grem1<tm1Azun>/Grem1<tm1Azun> PMID:15201225
- Hs2st1 (heparan sulfate 2-O-sulfotransferase 1): Hs2st1<Gt(pGT1.8TM)ST125Nimr>/Hs2st1<Gt(pGT1.8TM)ST125Nimr> PMID:9637690
- Ilk (integrin linked kinase): Ilk<tm9.1Ref>/Ilk<tm9.1Ref> PMID:19829382
- Itga8 (integrin alpha 8): Itga8<tm1Lfr>/Itga8<tm1Lfr> PMID:10742111
- Kif26b (kinesin family member 26B): Kif26b<tm1.1Ryn>/Kif26b<tm1.1Ryn> PMID:20439720
- Lama5 (laminin, alpha 5): Lama5<tm1Jhm>/Lama5<tm1Jhm> PMID:12921739
- Lgr4 (leucine-rich repeat-containing G protein-coupled receptor 4): Lgr4<tm1.2Knis>/Lgr4<tm1.2Knis> PMID:21523854
- Lrp4 (low density lipoprotein receptor-related protein 4): Lrp4<tm2Her>/Lrp4<tm2Her> PMID:20454682
- Mmp14 (matrix metallopeptidase 14 (membrane-inserted)): Mmp14<tm1Ski>/Mmp14<tm1Ski> PMID:20727881
- Notch2 (notch 2): Notch2<tm1Grid>/Notch2<tm1Grid> PMID:11171333
- Npnt (nephronectin): Npnt<tm1.1Lfr>/Npnt<tm1.1Lfr> PMID:17537792
- Parva (parvin, alpha): Parva<tm1Ref>/Parva<tm1Ref> PMID:19829382
- Pax2 (paired box 2): Pax2<1Neu>/Pax2<+> PMID:10587573
- Pbx1 (pre B cell leukemia homeobox 1): Pbx1<tm1Mlc>/Pbx1<tm1Mlc> PMID:12591246
- Plxnb2 (plexin B2): Plxnb2<tm1Matl>/Plxnb2<tm1Matl> PMID:21035938
- Ret (ret proto-oncogene): Ret<tm2(RET)Vpa>/Ret<tm2(RET)Vpa> PMID:11562352; Ret<tm3(RET)Vpa>/Ret<tm3(RET)Vpa> PMID:16227613; Ret<tm11(RET)Jmi>/Ret<tm11(RET)Jmi> PMID:16452504; 2 more
- Sall1 (spalt like transcription factor 1): Sall1<tm1Ryn>/Sall1<tm1Ryn> PMID:11688560; Sall1<tm2Ryn>/Sall1<tm2Ryn> PMID:11688560
- Six2 (sine oculis-related homeobox 2): Six2<tm1Gco>/Six2<tm1Gco> PMID:17036046
- Tcf21 (transcription factor 21): Tcf21<tm1Eno>/Tcf21<tm1Eno> PMID:10944221; Tcf21<tm1Jrt>/Tcf21<tm1Jrt> PMID:10572052; Tcf21<tm2Eno>/Tcf21<tm2Eno> PMID:10944221
- Wnt11 (WNT family member 11): Wnt11<tm1Amc>/Wnt11<tm1Amc> PMID:12783789
- Wnt9b (WNT family member 9B): Wnt9b<tm1.1Amc>/Wnt9b<tm1.1Amc> PMID:16054034

Identifier: MP:0004936
Synonyms: impaired ureteric bud branching morphogenesis
Parent terms: is a abnormal branching involved in ureteric bud morphogenesis
